Organism: Homo sapiens
Source: Enrichr library Rare Diseases AutoRIF ARCHS4 Predictions
Set type: genes associated with a disease
Resource: https://amp.pharm.mssm.edu/geneshot/

Genes (200):
AC013461.1, ACADVL, ACO2, ACTN2, ADCY5, ADPRHL1, ADSS1, ALPK2, ALPK3, AMPD1, ANKRD1, ANKRD2, ANKRD23, APOBEC2, ASB10, ASB2, ATP2A1, ATP2A2, C10orf71, CA3, CACNA1S, CAND2, CASQ1, CASQ2, CAVIN4,
CH17-472G23.4, CKM, CKMT2, CLIC5, CMYA5, COQ8A, CORO6, COX6A2, COX7A1, CRAT, CSRP3, CTNNA3, DCAF6, DES, DHRS7C, DUSP3, ENO3, ESRRA, FABP3, FBXO40, FHL1, FHL2, FHL3, FHOD3, FITM1,
FXYD1, FYCO1, GOT1, GPD1L, GYS1, HADHB, HHATL, HJV, HRC, HSPB2-C11orf52, HSPB3, HSPB6, HSPB7, HSPB8, ITGA7, JPH2, KIF13A, KIF1C, KLHL31, KLHL38, KLHL41, LAMA2, LAMB2, LDB3, LDHD,
LIMS2, LMOD2, LRRC14B, LRRC2, LRRC39, MAP4, MAPKAPK2, MB, MFN2, MLIP, MYADML2, MYBPC1, MYBPC2, MYBPC3, MYH7, MYL1, MYL2, MYL3, MYLK2, MYO18A, MYO18B, MYOM1, MYOM2, MYOM3, MYOT,
MYOZ1, MYOZ2, MYPN, MYZAP, NEBL, NEXN, NFE2L1, NMRK2, NPY6RP, NRAP, NT5C1A, NUCB1, OBSCN, OGDH, OPTN, PACSIN3, PALM2AKAP2, PDE4DIP, PDLIM3, PDLIM5, PEBP4, PERM1, PGAM2, PGM1, PKP2,
PLN, PLPP7, POPDC2, PPP1R12B, PPP1R3A, PPP1R3C, PRKACA, PROB1, PTP4A3, PYGM, RBM24, RHOQ, RP11-766F14.2, RPL3L, RPL7P3, RRAD, RYR2, S100A1, SAMD4A, SCN4A, SCN5A, SGCA, SGCG, SH3BGR, SHISA4,
SLC25A4, SLC41A1, SLN, SMCO1, SMPX, SMTNL1, SMTNL2, SMYD1, SNTA1, SORBS1, SPEG, SRL, STAC3, STBD1, STYXL2, SVIL, SYNM, SYNPO, SYNPO2L, SYPL2, TACC2, TCAP, TCEA3, TECRL, TMOD4,
TNNC1, TNNC2, TNNI1, TNNI2, TNNI3, TNNT1, TNNT2, TNNT3, TNS1, TOM1L2, TPM2, TRDN, TRIM54, TRIM63, TRIP10, TSPAN9, TTN, TXLNB, UNC45B, USP13, WI2-1896O14.1, XIRP1, XIRP2, YBX3, ZBTB47

Gene list: Subvalvular aortic stenosis
